Gene list: Abnormal Microtubule Cytoskeleton Morphology MP:0020850
Species: Mus musculus
Database: Enrichr library MGI Mammalian Phenotype Level 4 2024
Set type: genes associated with a phenotype
Resource: http://www.informatics.jax.org/

Genes (11):
Kif20b Stmn2 Rhoq Golga2 Camsap1 Camsap3 Dync2i2 Map1a Nlrp5 Tle6 Ooep
